# negative regulation of activation of membrane attack complex

Organism: Gallus gallus
Source: Gene Ontology annotations
Aspect: biological process
Evidence codes: IEA electronic annotation

Any process that stops, prevents, or reduces the frequency, rate or extent of the activation of the membrane attack complex components of the complement cascade.

Genes annotated directly (2):
- CLU (clusterin): involved in, IEA
- CD59 (CD59 molecule): involved in, IEA

Identifier: GO:0001971
Synonyms: down regulation of activation of membrane attack complex; down-regulation of activation of membrane attack complex; downregulation of activation of membrane attack complex; negative regulation of activation of MAC; negative regulation of MAC assembly; negative regulation of MAC formation
Parent terms: is a regulation of activation of membrane attack complex; is a negative regulation of complement activation
Regulates: negatively regulates activation of membrane attack complex
